Congenital Hypoplasia Of Ovary
Homo sapiens, Harmonizome dataset DisGeNET Gene-Disease Associations

Link: https://www.disgenet.org/browser/0/1/0/C0685840
Set type: disease
Association: gene-disease associations curated from genetic association studies
Measurement: genetic association by data aggregation from genome-wide association and other genetic association studies

Genes (44):
- GNRHR (gonadotropin releasing hormone receptor)
- KISS1R (KISS1 receptor)
- ARL6 (ARF like GTPase 6)
- PROK2 (prokineticin 2)
- TACR3 (tachykinin receptor 3)
- BBIP1 (BBSome interacting protein 1)
- NSMF (NMDA receptor synaptonuclear signaling and neuronal migration factor)
- MKS1 (MKS transition zone complex subunit 1)
- NPHP1 (nephrocystin 1)
- KISS1 (KiSS-1 metastasis suppressor)
- HS6ST1 (heparan sulfate 6-O-sulfotransferase 1)
- BBS4 (Bardet-Biedl syndrome 4)
- SDCCAG8 (SHH signaling and ciliogenesis regulator SDCCAG8)
- MKKS (MKKS centrosomal shuttling protein)
- ANOS1 (anosmin 1)
- TRIM32 (tripartite motif containing 32)
- WDPCP (WD repeat containing planar cell polarity effector)
- PTPN11 (protein tyrosine phosphatase non-receptor type 11)
- FGF17 (fibroblast growth factor 17)
- LEPR (leptin receptor)
- BBS10 (Bardet-Biedl syndrome 10)
- IFT27 (intraflagellar transport 27)
- MCM8 (minichromosome maintenance 8 homologous recombination repair factor)
- LEP (leptin)
- LZTFL1 (leucine zipper transcription factor like 1)
- BBS12 (Bardet-Biedl syndrome 12)
- PROKR2 (prokineticin receptor 2)
- CEP290 (centrosomal protein 290)
- GNRH1 (gonadotropin releasing hormone 1)
- WDR11 (WD repeat domain 11)
- FGF8 (fibroblast growth factor 8)
- FGFR1 (fibroblast growth factor receptor 1)
- BBS7 (Bardet-Biedl syndrome 7)
- BBS5 (Bardet-Biedl syndrome 5)
- CFAP418 (cilia and flagella associated protein 418)
- TTC8 (tetratricopeptide repeat domain 8)
- SPRY4 (sprouty RTK signaling antagonist 4)
- DUSP6 (dual specificity phosphatase 6)
- BBS2 (Bardet-Biedl syndrome 2)
- CHD7 (chromodomain helicase DNA binding protein 7)
- TAC3 (tachykinin precursor 3)
- BBS1 (Bardet-Biedl syndrome 1)
- BBS9 (Bardet-Biedl syndrome 9)
- IFT172 (intraflagellar transport 172)
